GO term: cytidine kinase activity
Species: Xenopus laevis
Database: Gene Ontology annotations
Description: Catalysis of the reaction: ATP + cytidine = ADP + CMP.
Identifier: GO:0043771
Parent terms: is a nucleoside kinase activity
Aspect: molecular function
Evidence codes: IEA electronic annotation; ISS sequence or structural similarity

Genes annotated directly (1):
- uck1.S (uridine-cytidine kinase 1 S homeolog): enables, ISS; IEA
